Organism: Mus musculus
Source: singleCellBase
Tissue: Blood

Markers, PMID 32571916 (2):
- Lrp2 (low density lipoprotein receptor-related protein 2)
- Slc5a12 (solute carrier family 5 (sodium/glucose cotransporter), member 12)

Cell type: S1 segment of proximal tubule, Blood
Papers: Cell profiling of mouse acute kidney injury reveals conserved cellular responses to injury
